Organism: Canis lupus familiaris
Source: Gene Ontology annotations
Aspect: molecular function
Evidence codes: IEA electronic annotation

Genes annotated directly: enables, IEA (12):
- FKBP8 (FKBP prolyl isomerase 8)
- HSPA2 (heat shock protein family A (Hsp70) member 2)
- HSP90AA1 (heat shock protein 90 alpha family class A member 1)
- TEAD2 (TEA domain transcription factor 2)
- CLTC (clathrin heavy chain)
- RRM1 (ribonucleotide reductase catalytic subunit M1)
- NUMA1 (nuclear mitotic apparatus protein 1)
- EZR (ezrin)
- KCNA1 (potassium voltage-gated channel subfamily A member 1)
- SMTNL1 (smoothelin like 1)
- KEAP1 (kelch like ECH associated protein 1)
- CTNNB1 (catenin beta 1)

GO term: disordered domain specific binding
Binding to a disordered domain of a protein.
Identifier: GO:0097718
Parent terms: is a protein domain specific binding
